Parkinson's disease 22
Homo sapiens, Rat Genome Database disease ontology annotations

A late onset Parkinson's disease that has material basis in autosomal dominant inheritance of heterozygous mutation in the CHCHD2 gene, which encodes coiled-coil-helix-coiled-coil-helix domain containing protein 2, on chromosome 7p11.2.

Identifier: DOID:0080504
Synonyms: autosomal dominant Parkinson's disease 22; CHCHD2-RELATED CONDITION; PARK22; Parkinson disease 22, autosomal dominant
Parent terms: is a autosomal dominant disease; is a late onset Parkinson's disease
Evidence codes: IAGP association of genotype and phenotype

Genes annotated directly (1):
- CHCHD2 (coiled-coil-helix-coiled-coil-helix domain containing 2): IAGP from ClinVar; IAGP from OMIM; IAGP from ClinVar PMID:25662902; 2 more
